Organism: Drosophila melanogaster
Source: TransmiR v3, ChIP-seq

Level 1: binding at a predicted promoter (22):
dme-mir-4962 dme-mir-34 dme-mir-4985 dme-mir-996 dme-mir-252 dme-mir-2493 dme-mir-277 dme-mir-986 dme-mir-14 dme-mir-4972 dme-mir-8 dme-mir-278 dme-mir-10404 dme-mir-4949 dme-mir-282 dme-mir-4968 dme-bantam dme-mir-279 dme-mir-1013 dme-mir-308 dme-mir-4951 dme-mir-2489

Transcription factor: Cdk8 (Cyclin-dependent kinase 8)
